Organism: Schizosaccharomyces pombe
Source: Gene Ontology annotations
Aspect: biological process
Evidence codes: IDA direct assay

Genes annotated directly (1):
- msp1 (dynamin family GTPase Msp1): involved in, IDA PMID:19567474

GO term: mitochondrial inner membrane fusion
The membrane organization process that joins two mitochondrial inner membranes to form a single membrane.
Identifier: GO:1990627
Synonyms: mitochondrion inner membrane fusion
Parent terms: is a inner mitochondrial membrane organization; part of mitochondrial fusion
